Gene set: renpenning syndrome
Species: Homo sapiens
Database: Harmonizome dataset DISEASES Text-mining Gene-Disease Association Evidence Scores
Description: An intellectual disability that is characterized by small head size (microcephaly), long narrow face, short stature, small testes, and intellectual deficit which follows X-linked inheritance and presents most often in males. (Human Disease Ontology, DOID_0060179)
Set type: disease
Association: gene-disease associations from automated text-mining of biomedical literature
Measurement: association by text-mining

Genes (11):
PQBP1 WBP11 CDX4 OPHN1 DLG3 SLC16A2 MLXIPL FGF4 ATRX MECP2 FGFR2
